# Bone Marrow failure syndromes

Organism: Homo sapiens
Source: DisGeNET, all sources
Class: Disease or Syndrome

Score 0.3 or more (4):
SRP72, CSF2, DNAJC21, ERCC6L2

Score below 0.1, mostly text-mined (37):
- GATA2 (GATA binding protein 2)
- IFNG (interferon gamma)
- RPS19 (ribosomal protein S19)
- KLRK1 (killer cell lectin like receptor K1)
- KLRC4-KLRK1 (KLRC4-KLRK1 readthrough)
- CCR6 (C-C motif chemokine receptor 6)
- CSF3 (colony stimulating factor 3)
- DKC1 (dyskerin pseudouridine synthase 1)
- ELANE (elastase, neutrophil expressed)
- FANCD2 (FA complementation group D2)
- GEM (GTP binding protein overexpressed in skeletal muscle)
- CXCR3 (C-X-C motif chemokine receptor 3)
- HP (haptoglobin)
- CXCL10 (C-X-C motif chemokine ligand 10)
- KIR2DS1 (killer cell immunoglobulin like receptor, two Ig domains and short cytoplasmic tail 1)
- KIR3DL1 (killer cell immunoglobulin like receptor, three Ig domains and long cytoplasmic tail 1)
- KIR3DL2 (killer cell immunoglobulin like receptor, three Ig domains and long cytoplasmic tail 2)
- MPL (MPL proto-oncogene, thrombopoietin receptor)
- PAFAH1B1 (platelet activating factor acetylhydrolase 1b regulatory subunit 1)
- PIGA (phosphatidylinositol glycan anchor biosynthesis class A)
- RMRP (RNA component of mitochondrial RNA processing endoribonuclease)
- RPS28 (ribosomal protein S28)
- S100A8 (S100 calcium binding protein A8)
- CCL2 (C-C motif chemokine ligand 2)
- CCL20 (C-C motif chemokine ligand 20)
- TERT (telomerase reverse transcriptase)
- TP53 (tumor protein p53)
- WT1 (WT1 transcription factor)
- YWHAE (tyrosine 3-monooxygenase/tryptophan 5-monooxygenase activation protein epsilon)
- SF3B1 (splicing factor 3b subunit 1)
- TINF2 (TERF1 interacting nuclear factor 2)
- TET2 (tet methylcytosine dioxygenase 2)
- SHQ1 (SHQ1, H/ACA ribonucleoprotein assembly factor)
- PRDM8 (PR/SET domain 8)
- CTC1 (CST telomere replication complex component 1)
- ASXL1 (ASXL transcriptional regulator 1)
- CCR2 (C-C motif chemokine receptor 2)

UMLS: C2931245
